Organism: Caenorhabditis elegans
Source: Gene Ontology annotations
Aspect: molecular function
Evidence codes: IPI physical interaction

Genes annotated directly (1):
- ubc-9 (SUMO-conjugating enzyme UBC9): enables, IPI with sop-2 PMID:15107848

GO term: SAM domain binding
Binding to a SAM (Sterile Alpha Motif) domain, which is a 70-amino acid protein sequence that participates in protein-protein, protein-lipid, and protein-RNA interactions and is conserved from lower to higher eukaryotes.
Identifier: GO:0032093
Synonyms: Sterile Alpha Motif domain binding
Parent terms: is a protein domain specific binding
